Disease: X-linked deafness 1
Species: Rattus norvegicus
Database: Alliance of Genome Resources disease annotations
Description: An X-linked nonsyndromic deafness characterized by congenital profound sensorineural hearing loss in males and mild to moderate high-frequency hearing loss in heterozygous females that has material basis in mutation in the PRPS1 gene on chromosome Xq22.3.
Identifier: DOID:0111739
Synonyms: DFN2; DFNX1; hearing loss, X-linked 1; X-linked deafness 2, sensorineural congenital
Parent terms: is a X-linked nonsyndromic deafness
Evidence codes: IEA electronic annotation

Associated genes (3):
- Prps1 (phosphoribosyl pyrophosphate synthetase 1): implicated via orthology, IEA based on PRPS1 (Hsa), Prps1 (Mmu), prps1a (Dre), prps1b (Dre)
- Prps1l3 (phosphoribosyl pyrophosphate synthetase 1-like 3): implicated via orthology, IEA based on PRPS1 (Hsa), Prps1 (Mmu), prps1a (Dre), prps1b (Dre)
- Prps1l1 (phosphoribosyl pyrophosphate synthetase 1-like 1): implicated via orthology, IEA based on prps1a (Dre)
